Relations of Homo sapiens NAPA in MSigDB transcription factor motif sets, through Pathway Commons

NAPA has its expression controlled by ATF2; CREB1; MYC; SREBF1.